microRNA set: COQ9
Species: Homo sapiens
Database: miEAA, miRTarBase mature

microRNAs (1):
hsa-miR-26b-5p
